Organism: Homo sapiens
Source: Enrichr library Jensen TISSUES (part 2 of 2)
Set type: genes or proteins expressed in a tissue or cell type
Resource: http://tissues.jensenlab.org/

Genes, continued:
GSE1, DEGS1, REPIN1, TRIR, CORO1A, AEN, MMP19, FOCAD, PICALM, FCER2, KLF2, GATA3, RHBDF2, TM9SF2, THAP7, APOO, INTS3, CMTR1, NAMPTP1, CZIB, IL18BP, TMED1, SEMA4A, ISL2, RASGRP2,
CCDC8, DLG1, VAT1, RFC2, ZMIZ1, ABHD1, SDF4, USB1, TBC1D8, PTPN6, KLHDC3, FUT7, COG8, JPT2, CYTH1, FAM162B, CASK, GPM6A, GALNT1, CEP57L1, EMC2, MRPS7, KARS1, WASHC4, PCMT1,
IRAK1, SLAMF6, P2RY6, SLK, RPL36AL, SLC16A9, HAGHL, C1QBP, EIF2AK4, ZC3H4, SCIN, BTN3A1, SSBP2, AP3S1, CPNE3, KCNG4, PSIP1, PARL, CBR4, FAM174C, RRN3, ACP1, VOPP1, SPG21, CDK9,
ATAT1, TMPO, BAG1, KDM3B, RBBP8, RHCE, FAM50A, HNRNPL, TMED10, EXOC7, WNK4, FRG1, UPF3A, HNRNPUL1, NEK2, NXPH3, NCAPG2, SVIP, MNAT1, SEL1L, MAP4K2, APRT, ANAPC10, SON, IRF5,
HDAC3, RAD50, NCAPG, UCK2, QRICH1, ARFGEF3, LPCAT4, RALB, IQCC, MSH3, NUCKS1, SEC11A, BATF3, LRIG1, RHOF, TRAPPC2, NIF3L1, IER3, RAD9A, ANO8, SEMA3F, SSU72, AWAT1, CHST7, BCS1L,
SCARB1, HNRNPC, YIPF5, LGALS9, PEX2, FBXO28, DYRK1A, PPP6R2, DYNLT3, VPS33B, NDUFB7, ATP6V1D, RNH1, RASSF5, CLPX, GPX3, FCHSD2, PCBD1, TTYH2, ERCC3, ATXN7, CBLB, RAN, FXN, ANAPC5,
REV1, IQGAP1, SLC1A4, ANKRD20A1, STX10, NPLOC4, MON1B, RAD23B, MRPL15, HNRNPH3, ZNF799, GINS1, DGLUCY, AHCTF1, MAGEF1, IWS1, SLC1A5, RIDA, AASDHPPT, MRPS12, SELENOF, TOPBP1, RAD23A, PALD1, UBE2G1,
TMEM117, NCOA3, CIMIP2A, CELF2, CHURC1-FNTB, TRA2A, ZFP36, PAGE3, TMEM69, ZC3HAV1, P2RX2, UBE2V1, ATP6AP1, VDAC1, PGD, ACTR10, RUNX3, DCBLD1, STAG1, IKZF1, GALNT6, WEE1, ELAC2, ERI1, MR1,
AAGAB, COX6B1, TBC1D15, ING3, CENPB, DNAI3, MELK, TRIP13, HOMER1, PTPN7, TMEM254, GNL2, SSRP1, MTCH1, BCKDHB, TMEM243, ARRB2, CHEK1, WASHC3, CREB3L3, USP44, PDHB, MAP2K3, SEH1L, ATRIP,
ANKRD24, RRP36, ATP6V0B, DEF8, PEX11B, MRPS35, SNRPB, H1-2, GCNT3, RUVBL1, SUMO4, PALM2AKAP2, WDR82, FMOD, ERP29, HEG1, ITIH2, SLCO4C1, DVL3, PSMD10, INSR, TMEM130, FUS, DBP, FASTKD5,
POU2F1, DDIT3, ZNF354C, ARPC2, RFWD3, CYBA, RBPJ, SLC38A10, ZNF266, DCTPP1, PEX3, NSMCE3, TSC1, ATG12, MFAP1, UNC13C, MRPL9, RASA4, UNG, RFXANK, TRUB1, LPGAT1, SKAP2, LIMA1, FADS1,
ZNF18, PSMB9, CCNL1, ZNF554, COX6A1, RAC1, PPA1, ICAM2, B2M, ESRRA, ZBTB11, MATR3, SESN2, ACSL3, CBR1, PSENEN, HPRT1, LPXN, POP5, PNKD, KIRREL2, SBNO1, NAA60, ETFA, PKIB,
LONRF1, DHX40, ZMYM2, NCOA5, RBFA, IFIT3, FMR1, PSMC1, PUM2, PDCD4, LTA4H, HNRNPK, NTAN1, SACM1L, TSPYL1, ZNF385B, KLHL9, HPF1, AKR1A1, ZNF816, LYSMD1, ITPRID2, LAMTOR3, ABI3, IARS2,
CTDSP1, RSU1, SEPTIN2, SPIN1, KDM5C, LSM2, TPD52, LIPE, MEN1, USP48, ATG4C, RMDN3, UQCC2, HCFC1R1, QTRT2, FXR1, CHP1, SLC25A3, FSTL1, EZR, KDM1B, ZMYND8, ZFAND4, NELFA, HLCS,
TMEM14A, WDR76, CCND3, NRN1, SLC28A1, IRF3, TMEM25, EIF4G1, EIF3I, MIA3, MRPL58, ICAM1, CEP128, PARP1, CFAP36, PQBP1, BAG5, RBBP6, WASHC2A, NOL12, SEC63, ZNF195, DGCR6, SUPT5H, POLR3D,
ITM2A, ATP6V0C, MRS2, NIPSNAP1, ELF4, BTBD6, FLNB, GARS1, DNAJC13, PER3, SYF2, PPP1R14A, TNFAIP8, MNT, G3BP1, KCNA6, TCF4, HNRNPDL, LHX2, POU2AF1, STAT5B, IL10RB, RPL11, BTAF1, USP18,
TUFM, DDX56, CFAP300, SPECC1L, WASHC5, ATM, RPL21, METAP2, PRPF19, ACAD9, ZNF791, CAMLG, SLC6A17, EVPL, DYNLL1, PLD3, LCLAT1, GSPT1, PKIG, AKAP8L, ELP1, UBE2C, TDP1, CCNG2, UBE2E3,
PATJ, CHERP, MAP3K3, TPR, CYFIP1, H2AZ2, KPNA2, CYLD, ZFP91, RSAD1, POLR2A, TXN, MNDA, CD52, MTIF2, RTCA, PNMA1, TTF2, NUDCD1, DENND3, MTA1, MRPL50, ADAT1, MSN, SHLD2,
MCM7, TBC1D9B, R3HDM4, SLC71A2, RILPL2, PPOX, MEF2D, AURKB, SNX5, OR52K1, KPNA1, ARHGAP4, ANKRD31, SLC61A1, CASP8, FNDC8, CWC27, USP15, KIF1C, MT-ND6, SEPHS1, NONO, TMEM33, TIGD4, ZNF609,
RAPGEF3, MMADHC, BSDC1, RASA1, NUMBL, RPS3, ISG20L2, CFAP298, ZWINT, FBXO8, STT3B, LSMEM2, ZDHHC13, PRIM1, RHOC, GADD45GIP1, PDE12, COPS6, SNRK, ATP1B3, JUND, TXNIP, CSNK1A1, MPI, ALG13,
LIPA, ARHGAP17, MBD3, SLC38A5, CD2AP, DDHD1, C1orf54, NDRG3, POLR2E, ACYP1, NUDT4, CCDC90B, TMPRSS11A, CCER1, PTPN11, ZNF485, PDIA5, IMPA1, B3GNT4, AHCY, RBM22, ACTR1A, LYPLAL1, THUMPD1, HIF1AN,
MMP25, PBX2, NIPA2, LY6E, DCAF11, PLEKHM2, ZNF212, RPF2, CHCHD7, MALT1, ELMOD3, MON1A, HCFC1, MTIF3, SORL1, HLA-DMA, NFKB2, ADNP2, FBXO34, BCOR, SF3B2, PCSK9, GGCT, PRDX3, ITGAV,
CTBP1, AURKA, AFF4, SLC38A2, TNKS2, RAP2C, PSME4, CHRDL1, UBE2A, P3H2, HJURP, MID1IP1, FANCL, CCDC93, CHMP7, FKBP1C, ERLEC1, MEF2C, PPA2, DHCR24, IQCB1, PISD, TMEM87A, CHMP1A, NAA50,
NUBP2, SCAMP3, PGM2, FBXW11, TECR, LAMTOR2, RHOT1, TRIP12, PDCD5, CNTNAP1, LUC7L2, CSTB, VPS13D, WDR6, CEBPB, C6orf62, HSPA14, POLR3C, ARMC5, TFRC, ATP5F1A, GLUD2, BCKDK, BST2, NFKBIZ,
FNBP4, TNFSF14, VTI1A, MRC2, MZT1, CREB3L1, LEMD3, UBAP2, TIMM50, HRAS, RDX, SFPQ, UBR1, CTNNB1, CSPP1, SMC1A, COX7A2, RACGAP1, IFITM1, RNF114, EEF2, GPC5, CCDC86, KEAP1, TRAF1,
RPS29, ACY3, UBE2R2, EIF4E2, KRR1, CAPN15, TRPV6, PCYOX1L, EDEM3, POLR1D, UBE2F, UHRF2, RPS19BP1, NASP, TAX1BP1, MCM6, NRSN2, NTPCR, CLIC6, GGACT, ATP5PO, ASB8, NCOA7, PRPF40A, KDELR1,
PRR7, HIGD1A, EEF1B2, ATP2B4, MAPRE1, RAB7A, MCL1, ATG13, MTREX, LIPM, PSMC6, ZSWIM8, ALKBH2, WBP2NL, CCL3, ADGRA3, MCM8, CTNNAL1, EGFL8, CSNK1G2, PIH1D1, TXNL4A, SLC39A14, PP2D1, UBE2B,
PNRC2, LBX2, RPL32, SPATA9, ALDH9A1, RPL26L1, C1orf174, GPR18, GNL3, BTG3, TFDP2, NAPG, NMB, DGCR2, USP9X, RPS15A, IQGAP2, TNRC6B, GANC, PPM1A, TTI1, CCDC83, PANK2, RAB10, EZH2,
PIGC, RXRA, EZH1, FBXL14, HOXB-AS3, SET, MED6, DERL2, TMEM18, CNOT9, PNLDC1, RNASEH2A, B3GAT2, ECT2, PSMG2, DRC1, CAT, ACTR3, TUT7, RMND1, CYCS, ID2, NDUFS2, EIF3M, RER1,
CDK19, NAMPT, TIMCC, PLOD3, FBXL6, N4BP2L2, CELF1, ARL2BP, C19orf53, CLINT1, MIDN, CLPTM1, CTSL, SIDT2, RMC1, KMT5C, IL2RB, GTPBP4, PRPS2, SNRNP70, ATXN2, EDEM1, MAP1LC3B2, ARHGEF17, BSG,
PITRM1, ACOT7, LTAP1, ADSL, SPATS2L, UFM1, PCGF1, TAPBP, CD86, VAMP8, ACSBG1, ASCC2, APOD, COP1, GNB1, CD9, PYROXD2, SHOC2, WNK2, TCERG1, PIEZO1, TRAPPC4, RITA1, PPP2R5B, QRSL1,
HLA-DOA, CAPN2, KDM2B, NDUFS3, PFKP, TROAP, DCTN2, HTATSF1, PPP6R1, WDR17, ABCA5, FANCF, CENPI, UBE2T, YJU2B, GNE, FBXO21, PES1, PRMT3, IDH3B, GORASP2, EPRS1, LRFN4, CHAC1, UFSP2,
NXT1, DOCK3, CENPS-CORT, PHTF2, TRIM51, UNC50, PSMB2, MPV17L2, ANP32E, FBXO7, CRACDL, C1orf35, AATF, UBE2L3, HMGXB4, DOCK11, PSMB5, FAM111A, CDKN1B, RPA3, SEC62, CCNI, NRBP1, CDC25A, CARM1,
HELZ, SCAMP2, LDLRAP1, ACAA1, HILPDA, PKM, ACTR6, TMX4, TRAF3, LACTB, AIFM1, PRPF8, XPC, UBXN11, ACY1, ELOVL6, AARS2, MCRIP2, TMEM126B, SCO1, OSBPL6, PPM1K, BRI3, AHSA2P, SAMTOR,
MDH1, ARHGEF1, COX15, SAP18, DPY30, PRPF38A, MT3, DPH1, NUDT9, TKT, PRPF3, CANT1, HMGCL, UBB, MRPS34, NDUFB1, ZNF526, TEFM, NDUFAF4, ABCB9, FAM3D, PABPC4, LAMA1, DDRGK1, AP1B1,
NR2F2, SENP3, SRRM2, MRM3, DPM2, THOC6, CDKN2C, PTER, TSEN34, HCLS1, DCAF12, CAPG, MON2, ODF2, RPL35A, KCNK1, MIS18BP1, SRP19, MX1, HVCN1, NXF3, CDCA8, SCIMP, ABI1, POLR3H,
USPL1, ACBD6, C1GALT1C1, PRSS48, MIOS, UBR4, RPS7, PARP8, NAGK, SCAP, RSPH6A, ATAD2, WDR7, RHOH, MGST3, RPS28, MED29, TRAM1, UBXN6, ZNF83, MXI1, HSP90AB1, HERPUD1, TFPT, ORMDL2,
MTHFD1, H3-5, TMEM80, SNW1, MPP1, NOL9, SUSD6, BIRC5, BUB1B, G6PC3, EIF2B1, TNPO3, SRGN, RABGGTA, BIRC2, DAB1, CNN3, CRYZ, PIM2, PFAS, KIF21A, ELAVL3, CHMP5, TBKBP1, TBC1D4,
ITGA5, CNP, ATP6V0E2, GTF3C2, OXLD1, ALDH2, DIAPH1, CERK, UQCRC1, PEX26, KCNN3, SNRNP35, MIF4GD, SLC25A13, SPDYA, TMEM59L, NMRAL1, EIF2AK2, HMGB2, GCSH, TCF7L1, CLDND1, CWC22, AARS1, TAOK1,
DGKD, UBXN4, LRIF1, ACOT9, CARMIL3, TTK, RAP1GDS1, WDR54, DRG1, SLC25A15, TAF1D, ZDHHC19, PHB2, CNOT6, CPSF3, SCPEP1, CAPZA1, VCP, GOLGA5, MOSPD3, NDUFB9, CYP27A1, TSC2, OAZ1, UFL1,
DNAJC24, DHX8, MMGT1, WTAP, MRPL2, MED7, KIAA1191, RERG, CCDC88B, MGAT2, SPPL2A, CIAO2B, FAM133A, PPME1, CNOT3, PNISR, TUB, ARPC4, ZBTB1, STN1, HMGB3, TEX35, ANGEL1, MYH14, ATP23,
NAA16, BTN3A2, PEA15, RABGGTB, GTF2I, NAPRT, MARCHF6, RETREG1, RAB11A, DARS1, COASY, QKI, PTEN, OGFOD1, SDR39U1, VAPB, SSH1, RADX, ZCCHC9, PADI1, COX14, TERF2IP, TNFRSF17, SYCP3, ZNG1F,
GCLC, BUB1, PRKDC, ARPP19, BRD9, FANCG, PDCD2L, CDCA5, PSMD14, FBXO45, ADAMTS3, MARCKS, ATP5MC1, MYO1E, MARVELD3, MYDGF, ATP6V1H, PPP2R5C, HSPA1B, MRPS30, HNRNPM, KNTC1, KATNA1, SIGMAR1, ZNFX1,
TYROBP, MED8, INTS8, NEDD4L, ITPRIP, HBG2, ASTE1, ENTREP3, CAMK2N2, PPP1R10, FOXO1, SLAMF1, TMEM9B, BPTF, CNOT8, CUEDC2, ARFGAP3, MRPL40, ATP2A3, NUDT15, PRPF6, LRRC61, ADAM8, ORC1, CFAP97D1,
PLEKHG5, PRKRA, DAPK3, GNAI3, SEL1L3, ARFRP1, POMP, FCRLA, CCPG1, OAS3, MINPP1, MTHFD1L, GRK5, PRICKLE4, NOP14, DNAJA2, ESCO2, RNPS1, PRCC, ETF1, MZB1, PHYHIP, SDF2L1, CD58, KHDRBS2,
CEP20, EIF1AX, CTCF, MIS18A, ANXA1, DNAAF5, RPS13, TFAP4, GUCA2A, IBTK, APIP, PTS, PSMB6, TPM4, CRIPT, BTN3A3, API5, LUZP1, NCAPH, ARHGAP30, PTPN13, SMARCB1, TNFSF9, MFN2, PRR13,
CELF3, BCL7B, NPC1, LMBRD1, GTF3C1, MAPKBP1, ATP6V1A, NUP37, DGKA, LZIC, HMMR, C19orf25, PSMF1, PRKACA, SAMD9, TPD52L2, MLH1, GOLGA8A, YWHAH, RPS10, OCA2, MARK4, MADD, TRMT13, TMEM214,
MRPL4, SLTM, XPNPEP1, ZNF672, EXOC3L2, UBAP2L, DUSP22, NDUFA7, NOP53, MRPL48, HLTF, ARHGEF3, PMPCA, STIP1, INTS13, NEK9, BLM, DROSHA, ANP32B, RNF115, TFE3, AP1G2, POLD3, EIF2B5, UPF2,
RBM15, IL7, GLB1, PSMB1, TIMELESS, ZNHIT6, LRRCC1, TBCA, ENO2, ENG, PLCD1, GCOM1, MAT2B, PPP2R1B, DNAH6, TBC1D22A, FCF1, APOL3, STAG2, PCNA, NFIC, ST13, SELENOS, MAN1A1, PSMA5,
DNAJC1, SMN1, SNRPD3, RYK, TFF1, OSGEP, RETREG2, GPBP1, RAB14, ZBED10P, RPL38, SIPA1L1, NT5C1B, SUPT16H, ARHGAP1, PDE10A, MTFR2, GSDME, CDK5RAP3, PITPNM1, ZNF546, SAAL1, RRAGC, TSPAN3, ZNRF2,
SSR1, HDAC1, NTHL1, RPP14, SSBP4, AP2S1, CYP4F12, PLEKHA7, MAD1L1, GNL1, EFCAB13, DOCK5, VDAC2, CUBN, SUGCT, ARMC10, ARHGAP22, SCAND3, ZNF428, AIDA, ISOC2, DCTN5, TMED5, RPL10A, HSF2,
PDXK, LARP4B, FAM156A, CCDC14, NFYC, DNAJC8, ZNF462, CDCA7, RNF187, HIVEP2, MED4, TAB1, ABITRAM, CACYBP, BCAS2, CD302, VAMP2, NDUFV1, DUSP5, ZNF670, BMS1, TGFB1, SPCS2, MCUR1, GDF11,
PALM3, TGDS, MEA1, LHFPL2, PLSCR3, POFUT3, PPP2R5D, RPL17-C18orf32, RFTN1, MRPS18B, FANCI, NOM1, IRF4, CFDP1, PHACTR4, COX8A, CHPT1, SRSF4, SH3KBP1, KIF22, MYO18A, RAB5C, TRIM63, PIAS1, PKD1,
TRAPPC2L, LIMS1, DERL1, COPRS, DYNC1H1, AP4B1, ARK2C, LILRA4, HS1BP3, SPAG8, EIF2S2, CMC4, PPCS, RFC4, STEEP1, CD59, TSC22D3, MEX3C, NUF2, INKA1, GLT8D1, LSG1, KLF14, RAD51C, TFEB,
TTF1, DSTN, SNRNP200, CEP192, SLC17A9, EIF3H, AOC1, CD74, CHMP4B, NRK, CNDP2, METTL21A, ERMARD, HECTD1, EXOSC10, GPN1, EPHB3, TTC4, NIFK, HP1BP3, INO80B, TCL1A, CCDC85A, CLTC, PREP,
SMC6, UBE2E1, CENPN, MSC, NPEPL1, BANF1, SF3B1, ANXA6, ZMYND19, BABAM2, CDK16, INTS7, SART1, RTN3, STX12, TRIM14, RCN1, MAX, ERV3-1, CALCOCO1, CNOT7, RABGAP1, SMARCC2, EIF1, MAEA,
TM2D1, FAM153B, DDA1, ERAL1, LAMC1, ZNF565, SRFBP1, EP400, TSEN15, ADAM32, METTL14, IFNGR2, ELP3, SUPT6H, TNIP2, EML4, TRAPPC12, MRPL46, RETREG3, ATG4D, NFYB, IRF8, DOK1, WDR55, CCR7,
KPNA3, CD109, DELE1, ASXL1, DNAJC21, SSBP1, MRPL45, SERINC3, RARS2, REEP3, PTPN2, IL6ST, VEGFB, SP8, UQCR10, METTL9, COPB2, IMPDH1, HSBP1, SP110, ZSCAN22, CENPF, MYCBP, ADAM9, EOMES,
TM9SF3, RBM34, CNPY3, RAD54L, VIRMA, RPA2, IDE, FOLR1, PSME3IP1, ZNF646, PPCDC, ZNF32, GDE1, LIN28B, LRP11, ABHD17A, TCOF1, STARD3NL, SAPCD1, SLC35B1, RAP2A, DYNLT1, NUDT21, KLF10, MRPL57,
CDC25B, PPIL4, FEN1, C11orf24, GADD45B, RAB9A, ZNF444, NUDT5, LARP1B, PPP1R2, INTS12, RTN4IP1, ANAPC1, AMT, RNF8, IRAG2, XBP1, MRPS17, HINT1, ELOVL5, STX7, AMD1, RPL24, ZFP36L1, OSBPL11,
SKP2, ARL6IP5, SERPINI1, MYL10, SMC2, HSPA4L, ATP6V0E1, SERPING1, WDR11, SLC15A4, AC115618, TOR1AIP1, CD81, CD53, ANKRD27, APOBEC3G, CCND2, CARS2, BNIP2, SKAP1, BAG6, ZDHHC7, KNOP1, KDELR2, ANO10,
EIF3L, UROS, TXNL4B, FCHO1, GTF2H5, TADA3, RSF1, SUGP2, CLDN15, ZNF419, CREBL2, XPA, DHX30, EXOC1, STX4, ECSIT, NKIRAS2, ANKRD17, CD2BP2, WDR12, RUFY1, MMUT, TIMM8B, NDUFA11, RB1,
CHTOP, GOT1, RBM39, POM121, SH3GLB2, YARS1, TP53BP2, FAM174A, PCK2, LGMN, ZGPAT, ESPN, PHGDH, LSM12, MAGI3, ZDHHC6, RPL18A, MYO1G, REG3G, PRKAR2A, ANP32A, ATP13A1, SLBP, ZFP36L2, ERP44,
CASP6, ABCF2, BMAL2, ELMOD2, SNX4, SCLT1, SERPINA1, CLCN3, ARHGAP18, CDK14, ATP2B1, HMGN5, OPTN, KHSRP, G3BP2, LASP1, FERD3L, SRPK3, GYG1, IMP3, DMAC2, AK2, TMEM245, GOLPH3, INPP5E,
RUSC2, SRP68, SCN10A, CEP85L, TLR10, NOL7, TMEM230, POLA1, MRPL22, SH3BP5, SNRNP27, TACC1, C12orf76, MARCHF5, USP33, UBR3, P2RX5, TRAF7, IL32, CHST9, GAK, ATRX, NFATC3, SLC27A5, BUD23,
AKIRIN2, PRKAG1, AKT1, RPS6, ATG3, AFG3L2, SHFL, NAPA, ICAM3, GRK2, PDCD6, PLCXD1, SMYD2, TMEM92, RGS3, SETD9, GFPT1, DYNC1I2, SNRPD2, DCAF6, LCP1, TMEM184C, BIRC3, FSCN1, CYFIP2,
GATM, JMJD6, ZNF30, MYO9A, SPMIP4, SNRPD1, MAN2A1, WDR1, SCAF11, CHORDC1, ZMYM4, NAT16, DDAH2, PSRC1, ERCC1, JCHAIN, POTEF, COXFA4, TIMM17A, PPIP5K2, LGALS1, KIF2A, TRIM28, FBL, PRELID3B,
GPR183, SFXN5, SLC43A3, VPS37C, E2F8, PPAT, UBE2O, DCAF8, FADD, FIP1L1, SETD1B, ACOT13, H2AC6, TUSC2, GGA1, COQ5, SPRED1, LRRC7, PSMD7, PHKA2, IFFO1, PNKP, SYNE2, ASPM, UBE2E2,
ABCC1, BRMS1L, CAPS2, ANKRD13C, PHF11, CCNP, ENSA, GSR, KCTD5, VTI1B, UQCRB, RRAS2, C1orf198, DDX55, TERT, STK10, TERF2, NDUFA13, TTBK1, MRPL16, AHCYL1, CCL5, ATP5MK, CD63, PPP2R3C,
RABL3, MRPS23, WIPI1, WIPF2, EVA1A, DNAJB1, SLC35F6, ELMO2, ITGAL, RAB2B, DCUN1D5, TM9SF1, PAN3, AMN, MRFAP1L1, RPL5, THOC7, RABL6, PIM3, SYNGR1, BUD31, ANKRD30B, WDR41, PGLS, CABIN1,
COMMD2, NT5E, SORBS3, VARS1, SPCS1, EDRF1, TP53, HSP90AA1, EIF3B, SPAG16, SPATA2L, ADCK5, TTC1, REXO2, CHAMP1, ADRA2C, LAS1L, HNRNPA0, JAK1, PDK1, IER2, ZNF75A, GCN1, TMED3, DNM1,
GGCX, PLD2, RAB6C, RASSF1, CACNA1A, FAM117A, RAB3GAP2, KLHL23, NAA10, UQCRQ, GFUS, ZNF146, CDK11A, SLAMF7, EXOC4, CDRT15, PAGE1, PSMA7, NDUFA6, SF3B6, QNG1, FAM13B, PLIN3, DMTN, TLK1,
EIF4H, ITPA, SNRNP40, CUL4B, TMEM135, TIRAP, VMP1, CSTF2, PRPSAP2, GPN2, VPS13C, RPL4, DNAH17, DTNBP1, VPS25, LCN8, DAZAP2, AACS, PRXL2B, MUS81, CDKN2AIP, MFSD1, KHNYN, UNC119, NARS2,
PTPRE, RCC1L, DALRD3, H2AX, VRK3, PSMG1, DCPS, PIGV, CKAP2, COX7B, CCT2, APOL2, TSPAN13, DUSP7, UBE2Q2, HSD17B4, ZBTB9, NSMAF, GLE1, PLGRKT, USP25, ICOS, ARHGAP42, TBL1X, WBP11,
OSTF1, ISG20, DDX19B, IDH1, KTN1, FBXO9, ADIPOR1, NOP56, PMF1, C5orf15, NAA35, HSPA8, TMSB4X, ESYT2, TMEM168, CTPS1, FOXK2, PLA2G2C, CSF1, ALDH1B1, NELFB, TRIM38, GNS, PHF6, CHD9,
CAMK2G, MRPL13, BAIAP2L1, PSMB3, GATAD2B, ZCCHC8, OGFR, CSRNP1, RNF4, CSNK1E, GCHFR, MAPK1IP1L, MCTS1, TOMM22, ASH2L, NCOR2, GOLGA7, CDC23, PRSS23, CHTF18, FDPS, HSPA12A, GMFG, COX5B, HECTD4,
SLC5A3, HGS, BNC2, TXNDC17, PRDM11, C2orf69, DSCC1, PLXNB2, P4HB, MAP4K1, FKBP8, IMP4, A1CF, MRM2, TNPO1, ATP6V1G1, CBX6, CTDNEP1, DYNLT2, MRPS25, RNF38, ARFGEF1, SETD5, MRTO4, TIAL1,
SOX9, RAB1B, FHIT, CRIP1, MICB, ATP6V1B2, RBIS, TCIRG1, UPK3B, DAW1, BRI3BP, PER2, MKNK2, CD99L2, USP13, RNF44, HLA-DQB1, RPL39, CD19, DCDC2, EGR4, QPRT, TPRN, ZIC2, PARK7,
PRKD2, FAM220A, SCO2, SHKBP1, DNTTIP2, CCDC69, SULT4A1, PEBP1, CDC5L, EIF2AK1, TERF1, WAC, TEX30, CBFB, KIF11, PUM3, RAB1A, ZDBF2, PRDX6, CYBC1, KLHL2, PTOV1, SEPTIN6, HCK, TAP2,
GNG5, GTF2B, USP10, MACROH2A1, HMBS, H3-3B, LAMTOR5, ARMC6, RAB6A, APEH, RFTN2, H2BW2, TMEM44, GTF3C4, NT5DC2, SLC35A2, VPS51, GLDC, CBX5, SPAG17, UAP1L1, HMGA1, MVP, ABCD3, MAST2,
SRSF6, STK38, CNBP, SUCLG2, RSPO2, UTP4, CLPB, NDUFA8, SELENOT, BLNK, URI1, UXT, SAP30BP, H2AC11, CMPK2, UCHL3, CCNG1, SAFB2, DLEU1, ZC3H14, SYK, PTBP1, FGD2, CKAP5, AMZ2,
ATP13A3, MBP, HEBP2, NARF, TRMT61A, NT5C3B, XKR8, BCLAF1, CREB3L2, PEX14, ZNF395, KIAA1586, CCDC148, SHARPIN, CASP1, STARD13, CD164, MUC3A, PLP2, GSK3A, OGA, CDC14B, NCKAP1L, PITHD1, MYOF,
RRP1, EFTUD2, GFER, LRRC47, MRPS33, MYL12A, PSMB4, FHOD3, SRSF10, CCDC85B, PIK3C2A, TMSB10, DPY19L4, CCAR2, MRGBP, ANKZF1, SPTAN1, TP53BP1, GBA2, UBE2N, NFKB1, RGL1, WWC3, CLASP2, RBM18,
RABEP1, STK16, PAIP1, DOCK9, MARCHF4, ODR4, UBE2J1, SNX17, TM2D2, MIEF1, BLK, IARS1, ELMO1, BIVM, PDE8A, BAZ1A, ARMCX6, COG5, EIF3G, COQ8B, SLC22A9, HLA-DRA, SUMO1, BMP6, CDC42EP3,
CLTA, LPCAT1, ZNF605, RNF6, FAU, IFI44, MED14, MAGT1, MAGED1, DDX42, PRDX1, CCDC47, ELF1, TRIM22, LMTK3, PCM1, NDUFS7, KIAA0232, ELOC, CYTIP, TCF25, GDI1, TNFRSF13B, UCHL5, BTNL3,
ARF4, SUCLA2, HSPA4, PTPN22, LRRC4C, THAP4, NAB2, BBS2, AKAP17A, CLK4, NXF1, PARVB, KATNIP, CHCT1, ANAPC15, PTGES2, MSRB2, MCCC2, KRAS, FBXL12, UCP2, DDOST, CHD3, PAICS, BRD8,
SLC2A6, TCF3, RPL36A, HERC4, UBE3A, SMYD3, H2BC26, TMEM59, PPP1R15A, INPP5A, NDE1, IFT25, C11orf68, PTTG1IP, EDEM2, HUWE1, RIMBP2, FARSA, INSIG1, AP2A1, SNX2, MACROD1, MBOAT7, PPP3CA, CLIC1,
DENND2D, ADCY4, HDDC3, ABCF1, DNTTIP1, ATP5IF1, RLIG1, GRTP1, TYK2, PPP6C, PTP4A1, FTH1, PSMD2, HDAC6, GDPD2, RNF216, PUDP, IPO7, AEBP2, UQCR11, ARHGAP45, KIDINS220, GPR153, ACADVL, GLRX2,
DDX3X, MPV17, CSMD3, MCOLN2, NECAB1, U2AF2, RBM25, DNAJC2, C19orf12, CFAP43, DMXL2, UBC, PAH, ARHGEF12, CDIPT, PIANP, PLSCR1, OXSM, SCGB1C1, UBAC1, FAM216A, EIF4B, LENG8, DNAJC12, DHRS4,
S100A4, NPRL2, AIMP1, ATOX1, PRELID1, MAGED2, KDM5A, PIGT, NSUN2, RMI2, ARPC1A, TRAK2, FERMT3, PEX5, CREB3L4, PRP4K, ARHGDIA, ZNF12, HMX3, FKBP3, MCTP1, PRKG1, WDR26, PPP1R3B, HLA-F,
PLCD3, DECR1, ISCA1, SCAF1, PDCD2, GNAS, HSF4, HTR6, ANAPC11, SASH3, JADE2, BAP1, PRICKLE2, RPL8, NPC2, MSANTD3-TMEFF1, GPS1, AGK, INSIG2, FAM107B, RPL9, ZZZ3, HDIP1, IGSF9, RGS1,
ROMO1, TALDO1, CR2, TRIM27, EHBP1L1, C1orf56, PGRMC1, TM9SF4, EIF4EBP1, ASAP2, CPAP, TGM7, MFSD2A, SEC31A, TAFA4, CYB561D1, KMT2A, PAK4, LONP1, FDFT1, NME4, CASP7, TAF11, FOXP1, STMN1,
POLB, SRSF1, RPL34, ZNF607, MTFP1, LOXL3, AGR3, TIMM9, EMD, ZBTB5, RGS18, EIF3A, WSB2, AP2M1, SNAP29, TRIM52, PCF11, CD40, ZDHHC8, COMMD9, CNOT10, TMEM160, APEX1, FECH, CYSTM1,
TMEM259, MECR, NHERF1, CCDC117, C2CD2L, SAC3D1, OXCT1, RNF13, WDR13, PTCD3, AKTIP, MICOS13, P4HTM, SYT13, DDX19A, UBA5, RAF1, HDHD5, POGK, TMTC3, RPLP1, NOA1, NFATC4, NLRC5, FUBP3,
PCCB, DDHD2, DPP7, PCGF6, GNA15, RPLP0, RUSC1, FKBP2, PIK3R4, SLC2A4RG, ARID5B, GAREM2, BRD7, QDPR, DKC1, RNF135, ME1, HAUS5, EOLA1, DDT, GNAI2, GLG1, S100A11, TRAF4, KCNK7,
RCCD1, GNG5B, RIPK2, LRRC39, SSR2, MED15, MAP2K2, ATP5PF, NUDT3, MTX2, PPT2, SPINK4, EIF4A2, ABHD11, SLC25A32, STOM, TRPT1, LIME1, NLGN1, FLOT2, TIMM21, RBBP8NL, TNKS, CALHM2, BCL2L13,
GNPTG, AKR1E2, PFKM, PRRT3, TRIM56, HPCAL1, NDUFB11, HLA-DMB, SLC12A7, COL24A1, CORO1C, VPS35L, TBC1D22B, COPB1, PPP1R11, NOL4L, LONP2, SOCS1, COMMD10, MGRN1, LRR1, JTB, RPL37A, NDUFAF3, FUT3,
TRPV2, FBXO46, BCAP31, CFB, SREBF2, GOLGB1, ABTB1, TXN2, MYL12B, C1D, ATP5F1D, THOC5, RNF14, ITPK1, BAX, TNRC6A, BCCIP, RUBCN, PIGF, CASZ1, MAPK1, PRTFDC1, PSMB10, GSTK1, FURIN,
ASAP3, WIPF1, PTPN18, LRBA, GOLPH3L, LMNA, TMEM14B, GCH1, NDUFC1, PRC1, NECAP2, SLC25A46, RASSF2, WDR48, RSL24D1, GPAT4, TIMMDC1, RTRAF, NPB, NUP50, E7EQL1, ETFB, KLF6, GOLGA4, YDJC,
PFN2, NCF1, ATP5F1B, NME7, HK1, PRPSAP1, ARSK, DHX36, CAST, RBMXL3, OXA1L, HADHA, IRF2, TDG, LIN7C, ARK2N, POLR1C, CDR2, ZBTB4, SLC39A7, PCDH11X, CEP55, HNRNPA2B1, PSMD9, MBD4,
NDC80, VPS26B, CCDC18, MARK3, ELAVL1, RPN1, RBM8A, MFNG, FANK1, CDC42BPA, ARMCX3, ALKBH4, ZC3H7B, BLCAP, MAB21L4, SLC25A38, HOXB7, AADAT, SH3GL1, MDC1, TES, EDF1, TK1, RNASEH2C, APTX,
TLNRD1, SMPD4, LYSET, UTP11, PWP1, CDC6, PTCD1, PRR12, AGO2, TOR3A, SUGT1, BICRA, MGAT1, PER1, NIT1, PLAC8, VPS4A, RANBP6, HSPA9, COPS3, NETO2, MCFD2, AEBP1, YES1, ZFR,
GTF2A2, CFAP20, SLIT1, IGBP1, GABARAPL2, NKTR, NEDD8, SEC23A, ENTPD1, STIL, SCFD1, SNX27, CCT8, NR2C2, ZNF410, COLGALT1, NGRN, SRRD, CAP1, GLRX5, CTNND1, PSMC2, CPTP, COG1, TM2D3,
RBMS3, DENND5A, ATXN7L3, ICE2, BTK, KCNAB2, HPS3, ZYX, CAD, SLC4A1AP, BLTP2, ARHGEF18, SLC25A11, CYTH2, RAB8A, HNRNPAB, HACL2, PPP2CA, EBP, FRMD5, PTGR1, FAM111B, CENPK, SUZ12, CHST12,
CBX1, PRKCSH, TOLLIP, TMEM186, PRRC2C, TEX2, UBE3D, HNRNPD, MRPL39, MISP, PHIP, CALU, COQ2, CYGB, IFIH1, UTP23, CHMP4A, GFOD1, CNTN4, PDHA1, MLEC, GRIPAP1, CDC42, TLE5, TGOLN2,
SPCS3, RPS16, SKA2, ESPL1, RPIA, CAPN12, ANKAR, ATP13A2, RSPH4A, NFE2L2, B4GALT4, GNA12, PDIA4, ENC1, NKRF, DCXR, TTLL12, CCNB1, IFI16, SEM1, PWP2, POLG, HOMER3, GABPB1, BRPF1,
SLC19A1, NPM3, MTHFS, DEK, AGPAT5, ITFG1, DDX41, XPO6, NRDC, PMVK, GBP4, ECM2, FIRRM, RHOQ, PHF21A, TNFRSF8, CDRT4, LIPI, DYNLRB1, CDC20, SUSD3, FAM184A, RMND5B, C2CD5, FLI1,
GABARAP, EXOSC3, ZNF652, DAP, EXOSC8, DCLK3, RAE1, CDC37, CD48, ATF3, GNPAT, GPKOW, UBR7, SRM, CMPK1, HMGN4, CHIC2, NOP10, DCTN6, SLC29A1, NEK6, ANKS1A, SRL, CDK7, FARSB,
COX7A2L, PRPF31, PPID, POLD4, ST7, ASF1B, SRP54, PRAF2, INAVA, APMAP, SEC23B, URM1, ETS2, SREK1IP1, NNT, SARS1, GART, AUTS2, KAT6A, DECR2, C2orf15, CBLN2, RBBP4, NQO1, PRDM15,
RRS1, ACACA, ITIH5, ANAPC13, NET1, SERTAD2, ZFAND2B, LRRC8A, CREG1, TMEM161A, LYAR, CORO7-PAM16, UBA6, LSP1, DNAJA1, CDC123, ZNF641, CCT4, RAB4BP, RASAL3, FOXJ1, NCSTN, MAP10, SOD1, IFRD1,
HLA-E, WWP2, EIF6, AMMECR1, SGSM3, NEK7, AIG1, RPS9, TICAM2, MAIP1, SATL1, MPC1, LRRC40, EIF2B3, TNFRSF21, SYN1, PON2, ASL, SEC13, GLP1R, RAB4A, ARHGAP15, KDM2A, KXD1, ARL8B,
VPS26C, SRSF11, DNAJA3, RAD21, FUBP1, LMOD3, GRK6, RAB2A, NXT2, JMJD7, C1QTNF6, HERC1, PPP4C, HMX1, CRTC3, LCK, FLOT1, PRMT5, MRPL42, MTHFD2, SCML1, WDR75, MPHOSPH10, MRPS10, EMC6,
SCMH1, IDH3A, NISCH, MMP7, CHPF, SNX10, PIK3R3, PFKFB4, UVRAG, MAP2K4, JADE1, TMEM263, HDLBP, MOB1A, COMMD7, HECA, CPT1B, PRRC2B, MLXIPL, DHX32, LENG1, BRMS1, SRI, TCP1, STARD7,
EGFLAM, TIA1, TMEM218, DNAJC11, DOCK2, ANKRD2, CCDC120, AKAP11, MAGOH, C19orf48P, RNPEP, TSPYL5, SH2B2, MAPK9, RABAC1, RPL15, RANGAP1, YEATS2, GRM4, RBMX2, YME1L1, TRIP6, C1orf122, MAZ, PEG10,
ZCRB1, TRMT11, DAXX, PLEK2, ST8SIA6, CHMP2B, SHISA4, C22orf39, NOB1, SURF1, TBC1D8B, PDCL2, COPS5, PPP1R13B, RPP38, MYCBP2, ELP5, RAP2B, ABL1, TRAPPC8, COL28A1, KIAA0930, ATP6V0A1, SORBS2, GIPC1,
CDC42SE2, TTC3, PANK3, CCL22, RPS11, ADI1, DMRTB1, PTPRC, JMJD1C, HSP90B1, HOXC4, EIF4G2, CALCOCO2, GLOD4, ANAPC7, YTHDC1, LTA, TPRKB, POR, SERPINA6, STRA13, SMARCA5, VPS16, SLC39A8, PA2G4,
MAP3K12, PIBF1, VAV1, RMND5A, FNTA, PITPNA, FAS, SF3A1, SYCN, CTSH, CDK2, CLPP, GLMP, PPIL1, ZBTB18, ZIM3, TECPR1, PRDX4, SRPRA, BCL2, MTRFR, BECN1, BTBD10, ARF5, FAM193B,
COX7C, VCAM1, FABP5, NUP153, PPP1R12A, TAGLN, ELOA, RGS6, ZNF823, CGGBP1, ATP5F1E, IFI44L, RPUSD1, STK32B, NACC1, IPO5, ERAP1, ALK, DDX5, CTH, KPNA4, PUF60, SERP2, GUSB, SPAG7,
BNIP3, MYO1C, CLK2, TSLIG3A, AGPAT1, CST3, LSM5, VKORC1, PTBP3, CELF4, MED13, COG6, ENO1, SLC30A1, YWHAZ, OTUD6B, FCGR2B, PYROXD1, PKIA, TESK2, PIN1, NKAP, WSB1, TANC1, TWF2,
MCM10, MLKL, CD300A, MGLL, TMSB4Y, RFC1, MAST3

Gene list: B-lymphoblastoid_cell
